epidermolysis bullosa simplex
Rattus norvegicus, Rat Genome Database disease ontology annotations

An epidermolysis bullosa that is characterized by recurrent blistering at the level of the epidermis secondary to minor trauma, which can cause limited wounds, dehydration, electrolyte abnormalities, severe infection, among other issues, and has material basis in mutation in the KRT5, KRT14, or PLEC genes, which encode keratin and plectin proteins that provide resilience in skin.

Identifier: DOID:4644
Synonyms: Epidermolysis Bullosa Simplex, Cockayne Touraine Type
Parent terms: is a epidermolysis bullosa
Child terms with annotated genes: generalized severe epidermolysis bullosa simplex 1A (5); epidermolysis bullosa simplex 5A Ogna type (1); epidermolysis bullosa simplex 1C (3); generalized intermediate epidermolysis bullosa simplex 1B (3); epidermolysis bullosa simplex with muscular dystrophy (2); epidermolysis bullosa simplex 2F with mottled pigmentation (1); Generalized Epidermolysis Bullosa Simplex 2D (1); Epidermolysis Bullosa Simplex 3, Localized or Generalized Intermediate, with BP230 Deficiency (1); Epidermolysis Bullosa Simplex 5D with Nail Dystrophy (6); Localized Epidermolysis Bullosa Simplex 2C (1); Generalized Severe Epidermolysis Bullosa Simplex 2A (1); Epidermolysis Bullosa Simplex 5C with Pyloric Atresia (1); Generalized Epidermolysis Bullosa Simplex 2B (1); Epidermolysis Bullosa Simplex 7, with Nephropathy and Deafness (1); Generalized Epidermolysis Bullosa Simplex 6 with Scarring and Hair Loss (1); Generalized Epidermolysis Bullosa Simplex 1D (3); Epidermolysis Bullosa Simplex 2E with Migratory Circinate Erythema (1); Epidermolysis Bullosa Simplex 4, Localized or Generalized Intermediate, Autosomal Recessive (1)
Evidence codes: ISO sequence orthology; ISS sequence or structural similarity

Genes annotated directly (4):
- Mmp9 (matrix metallopeptidase 9): ISO PMID:23894602
- Krt5 (keratin 5): ISO from CTD; ISO from ClinVar PMID:1049409 | susceptibility, ISO PMID:1372711
- Krt14 (keratin 14): ISO from CTD; ISO from ClinVar PMID:10583131; ISS from MouseDO | susceptibility, ISO PMID:1717157
- Plec (plectin): ISO from ClinVar PMID:11851880; ISO PMID:8894687

Further genes annotated to more specific terms (13):
- Bclaf1 (BCL2-associated transcription factor 1)
- Catsperq (catsper channel auxiliary subunit theta)
- Cd151 (CD151 molecule (Raph blood group))
- Col17a1 (collagen type XVII alpha 1 chain)
- Col7a1 (collagen type VII alpha 1 chain)
- Dcun1d2 (defective in cullin neddylation 1 domain containing 2)
- Dst (dystonin)
- Exph5 (exophilin 5)
- Gpr33-ps1 (G protein-coupled receptor 33, pseudogene 1)
- Itgb4 (integrin subunit beta 4)
- Klhl24 (kelch-like family member 24)
- Parp10 (poly (ADP-ribose) polymerase family, member 10)
- Rp1l1 (RP1 like 1)
